Pseudophakic Corneal Edema
Homo sapiens, Harmonizome dataset DisGeNET Gene-Disease Associations

Link: https://www.disgenet.org/browser/0/1/0/C0339263
Set type: disease
Association: gene-disease associations curated from genetic association studies
Measurement: genetic association by data aggregation from genome-wide association and other genetic association studies

Genes (10):
CLU CTNNB1 CXCL8 FN1 IFNG IL2 ITGA4 TGFB1 TGFB2 TGFB3
